Organism: Homo sapiens
Source: Enrichr library lncHUB lncRNA Co-Expression
Set type: genes whose expression correlates most with the named gene across public RNA-seq samples
Resource: https://amp.pharm.mssm.edu/lnchub/

Genes (100):
ABCB5 ABI3BP ADAM33 ADAMTS5 ANGPTL2 BASP1 C1QA C1S C8orf48 CADM3 CCDC73 CCL13 CCL18 CCL26 CCL8 CCN5 CD209 CD248 CD300C CD300E CENPO CIRSR CLIC2 CMKLR2 COLQ
COPS8 COPZ2 CTNS CTSK CTSL CYP19A1 DAOA DCN DGKZ DNAJC25-GNG10 EMP3 FAM180A FAM180B FAP FOLR2 FUCA2 GJD4 GNG10 GPR150 HEXA HS3ST2 HTRA3 HTRA4 IL15RA IL36B
IQCH KRTAP21-2 LACTB LARP6 LRRC15 LRRC32 LRRN4CL LY96 MAPK7 MARCHF2 MCUB MEDAG METRNL MGAT4D MME MMP2 MS4A4A MSANTD3 NAP1L2 NINJ2 OLFML1 OR12D3 OR4C13 OR4K5 OR5L1
OR9Q2 PLEKHO1 PODN PRKAG3 PRRX1 PSG2 PSMB1 PTGES RAB3IL1 RHEBL1 RND3 RSAD2 S1PR2 SCN10A SH3BGRL3 SLC36A3 SLC43A3 SNAPC4 SPACA3 SSMEM1 TNFAIP6 TWIST2 TYROBP VASN ZNF438

Set: DAOA-AS1
